Regulator (lncRNA or gene): LINC01783 (long independently transcribed non-coding RNA 1783)
Species: Homo sapiens
Database: LncTarD

Positively regulated targets (1):
- GBP1 (guanylate binding protein 1): Cervical cancer, ceRNA(miR-199b-5p), cell proliferation(+);cell migration(+);cell invasion(+);apoptosis process(-); PMID 32021449
